PMC9710780-pone.0278155.s001.xlsx-Down-reg DEG-In-Rosehip
Homo sapiens, Enrichr library Rummagene signatures

Study: PMC9710780
Set type: gene sets mined from supplementary tables of open-access papers
Resource: https://rummagene.com/

Labelled down (229):
ABL2, ACER3, ACYP2, ADCY8, AJAP1, ANKMY1, ANKRD10, ANKRD55, ANO1, ANTXR1, ARID1A, ARSG, ASXL1, ATCAY, ATP2B2, ATXN7L1, B3GAT1, BACE1, BACH2, BCL11B, BICDL1, BRD1, CACNA1A, CACNA1B, CAMKV,
CAND2, CBLN4, CDC14B, CDC14C, CDC5L, CDH20, CDKL2, CENPP, CEP43, CEPT1, CHKA, CHRD, CLEC2L, CLSTN2, CMC2, CNNM2, CRH, DAP3, DENND2A, DHDDS, DNMT3A, DOK5, DRC4, DYNC2LI1, EFR3B,
ELMO1, EPB41L1, EPHB2, ERC2, ETFA, EVA1C, EXT1, FAM131A, FAM174A, FAM78B, FAM81A, FBXW4, FGF9, FNIP2, FRAS1, FREM1, GABBR1, GABBR2, GABPB2, GALNT18, GALNT7, GBF1, GFOD1, GIPC1, GLDN,
GMDS, GNB5, GOLGA1, GOLT1B, GPATCH8, GPC1, GPLD1, GPR107, GPR63, GPRASP1, GRAMD1B, GREB1, GRIK2, GRIN2A, GTF2H1, HDAC5, HDAC9, HIVEP1, HNRNPL, HS3ST5, IFT54, INVS, IP6K1, IQSEC3, JAM2,
KATNBL1, KIAA0232, KLHL22, L2HGDH, LCORL, LIN52, LNPK, LPGAT1, LRRFIP2, LTN1, M6PR, MAML3, MAP1LC3A, MAP2K1, MARCHF4, MARK4, MB21D2, MCU, MGAT4C, MICU1, MTCL2, MTG2, MTMR7, NARF, NASP,
NECAB2, NETO1, NIPSNAP2, NOS1, OSBP2, OSBPL10, PCSK7, PDE10A, PDSS1, PGBD5, PHC1, PHTF1, PIGL, PIK3C2A, PILRB, PITPNM2, PKD2, PLD3, PLPPR4, PNMA3, POGZ, PRKAA2, PRKCE, PRKRIP1, PRMT8,
PRPF40B, PTCHD4, PTPRS, RAB11FIP4, RABEPK, RABGAP1, RALA, RAP1GAP, RAPGEF1, RAPGEFL1, RBM4, RBM6, RBMX, RFLNA, RGS12, RGS7BP, RHOT2, RIC3, RIC8B, RIMBP2, RIMS1, RIPOR2, RNF34, RPS6KL1, RUBCN,
SCN2B, SETBP1, SH3PXD2A, SHANK2, SHLD2, SIL1, SLC16A2, SLC25A36, SLC35F3, SLC43A2, SLC4A8, SNX32, SPOP, SPRED2, SRRM4, ST3GAL1, SULT1A1, SULT1A2, SULT1A3, SULT1A4, SV2C, SYNDIG1, TANGO6, TASP1, TBC1D19,
TCAIM, TECPR2, TFCP2, TLE2, TMEM132B, TMEM168, TRANK1, TRAPPC13, TRMT9B, TRPC3, TSPAN9, TTC8, UBE2N, UBE2NL, UGGT2, ULK3, ULK4, UNC13A, UNC5B, USP32, USP6, VKORC1L1, VSNL1, XPO6, ZCCHC17,
ZHX3, ZNF462, ZNF609, ZRANB3
